GO term: positive regulation of chondrocyte differentiation
Species: Bos taurus
Database: Gene Ontology annotations
Description: Any process that activates or increases the frequency, rate or extent of chondrocyte differentiation.
Identifier: GO:0032332
Synonyms: up regulation of chondrocyte differentiation; up-regulation of chondrocyte differentiation; upregulation of chondrocyte differentiation
Parent terms: is a regulation of chondrocyte differentiation; is a positive regulation of cell differentiation; is a positive regulation of cartilage development
Regulates: positively regulates chondrocyte differentiation
Child terms with annotated genes: positive regulation of chondrocyte development (1)
Aspect: biological process
Evidence codes: IBA biological aspect of ancestor; IEA electronic annotation; ISS sequence or structural similarity

Genes annotated directly (7):
- GDF5 (growth differentiation factor 5): involved in, IBA; IEA
- GDF6 (growth differentiation factor 6): involved in, ISS
- HOXA11 (homeobox A11): involved in, ISS
- LOXL2 (lysyl oxidase like 2): involved in, IEA; ISS
- PKDCC (protein kinase domain containing, cytoplasmic): involved in, IEA
- SMAD3 (SMAD family member 3): involved in, IEA
- SOX9 (SRY-box transcription factor 9): involved in, IBA; IEA

Further genes annotated to more specific terms (1):
SMAD7
